NIPSNAP3B (Homo sapiens): relations recorded in MSigDB transcription factor motif sets

NIPSNAP3B has its expression controlled by POU3F1.